Organism: Schizosaccharomyces pombe
Source: Gene Ontology annotations
Aspect: biological process
Evidence codes: IEA electronic annotation

Genes annotated directly: involved in, IEA (4):
SPOM_SPCC613.01, SPOM_SPCC757.11C, SPOM_SPCC613.02, SPOM_SPCC330.07C

Further genes annotated to more specific terms (24):
pho841, SPOM_SPBC887.02, plt1, fex1, SPOM_SPCC320.05, pho843, SPOM_SPBC19C7.11, fex2, vtc4, bor1, SPOM_SPBC1703.13C, SPOM_SPBPB10D8.07C, sul1, nrf1, vhc1, vtc2, spx2, pho842, SPOM_SPBPB10D8.06C, SPOM_SPBPB10D8.04C, pho84, sul2, SPOM_SPBPB10D8.05C, oac1

GO term: inorganic anion transport
The directed movement of inorganic anions into, out of or within a cell, or between cells, by means of some agent such as a transporter or pore. Inorganic anions are atoms or small molecules with a negative charge which do not contain carbon in covalent linkage.
Identifier: GO:0015698
Parent terms: is a transport
Child terms with annotated genes: sulfite transmembrane transport (4); phosphate ion transport (7); chloride transport (5); thiosulfate transport (1); borate transport (1); inorganic anion import across plasma membrane (3); polyphosphate import into vacuole (3); sulfate transmembrane transport (4); fluoride transmembrane transport (2)
